GO term: negative regulation of type 2 mitophagy
Species: Drosophila melanogaster
Database: Gene Ontology annotations
Description: Any process that stops, prevents or reduces the frequency, rate or extent of type 2 mitophagy.
Identifier: GO:1905090
Synonyms: negative regulation of Park2-mediated stimulation of mitophagy in response to mitochondrial depolarization; negative regulation of parkin-mediated stimulation of mitophagy in response to mitochondrial depolarization; negative regulation of PRKN-mediated stimulation of mitophagy in response to mitochondrial depolarization
Parent terms: is a negative regulation of mitophagy; is a regulation of type 2 mitophagy
Regulates: negatively regulates type 2 mitophagy
Aspect: biological process
Evidence codes: IGI genetic interaction; IMP mutant phenotype

Genes annotated directly (1):
- mask (multiple ankyrin repeats single KH domain): involved in, IGI with Atg18a PMID:25743185; IMP PMID:25743185
